# tick-borne encephalitis

Organism: Homo sapiens
Source: Alliance of Genome Resources disease annotations
Evidence codes: IEP expression pattern

A viral infectious disease that results in inflammation located in brain, has material basis in Tick-borne encephalitis virus (Orthoflavivirus encephalitidis), which is transmitted by Ixodes ticks. The infection has symptom drowsiness, has symptom confusion, has symptom sensory disturbances, and has symptom paralysis.

Associated genes (2):
- CD40 (CD40 molecule): marker, IEP PMID:16463218
- CD40LG (CD40 ligand): marker, IEP PMID:16463218

Identifier: DOID:0050175
Synonyms: Central European encephalitis; European Tick Borne Encephalitis; Far Eastern Russian Encephalitis; Far Eastern TBE; Louping Ill Encephalitis; Russian Spring Summer Encephalitis
Parent terms: is a Tick-Borne Diseases; is a Flavivirus Infections; is a Arbovirus Encephalitis
